# positive regulation of neuron differentiation

Organism: Mus musculus
Source: Gene Ontology annotations
Aspect: biological process
Evidence codes: EXP inferred from experiment; IBA biological aspect of ancestor; IDA direct assay; IEA electronic annotation; IGI genetic interaction; IMP mutant phenotype; ISO sequence orthology; ISS sequence or structural similarity

Any process that activates or increases the frequency, rate or extent of neuron differentiation.

Genes annotated directly (76):
- Arhgef2 (Rho/Rac guanine nucleotide exchange factor 2): involved in, IMP PMID:28453519; IEA; ISO
- Bmp6 (bone morphogenetic protein 6): acts upstream of or within, IDA PMID:9786991
- Gdf7 (growth differentiation factor 7): acts upstream of or within, IDA PMID:9786991
- Tgif2 (TGFB-induced factor homeobox 2): acts upstream of or within, IDA (positively regulates neuron differentiation) PMID:18926818 | involved in, IEA
- Ncoa1 (nuclear receptor coactivator 1): involved in, IMP PMID:16723356
- Pcp4 (Purkinje cell protein 4): involved in, ISS; ISO
- Gli2 (GLI-Kruppel family member GLI2): acts upstream of or within, IGI with Pax6 (positively regulates neuron differentiation) PMID:16950124
- Kctd11 (potassium channel tetramerisation domain containing 11): acts upstream of or within, IDA (positively regulates neuron differentiation) PMID:16148242 | involved in, IBA
- Foxa1 (forkhead box A1): acts upstream of or within, IGI with Foxa2 (positively regulates neuron differentiation) PMID:17596284; IMP (positively regulates neuron differentiation) PMID:17596284
- Neurod1 (neurogenic differentiation 1): involved in, IDA PMID:18007592; ISO
- Heyl (hairy/enhancer-of-split related with YRPW motif-like): involved in, IMP PMID:19631204; IDA PMID:21259317
- Fezf2 (Fez family zinc finger 2): acts upstream of or within, IGI with Hes5 (positively regulates neuron differentiation) PMID:20431123; IGI with Fezf1 (positively regulates neuron differentiation) PMID:20431123 | involved in, IEA
- Neurog2 (neurogenin 2): acts upstream of or within, IDA (positively regulates neuron differentiation) PMID:18579678
- Spag9 (sperm associated antigen 9): acts upstream of or within, IMP PMID:19244314
- Ascl1 (achaete-scute family bHLH transcription factor 1): involved in, ISS; ISO; IEA
- Impact (impact, RWD domain protein): involved in, IMP PMID:23447528
- Bend6 (BEN domain containing 6): acts upstream of or within, IMP PMID:23571214 | involved in, IEA; IBA
- Sox2 (SRY (sex determining region Y)-box 2): acts upstream of or within, IMP (positively regulates neuron differentiation) PMID:16651659
- Bnip2 (BCL2/adenovirus E1B interacting protein 2): acts upstream of or within, IMP PMID:19244314
- Brinp1 (bone morphogenic protein/retinoic acid inducible neural specific 1): involved in, IEA
- Gdf6 (growth differentiation factor 6): acts upstream of or within, IDA PMID:9786991
- Vwc2 (von Willebrand factor C domain containing 2): involved in, IDA PMID:17400546
- Tcf12 (transcription factor 12): involved in, IDA PMID:18214987; IEA
- Tcf3 (transcription factor 3): involved in, IDA PMID:18214987; IEA
- Fezf1 (Fez family zinc finger 1): acts upstream of or within, IGI with Fezf2 (positively regulates neuron differentiation) PMID:20431123 | involved in, IEA
- Cdon (cell adhesion associated, oncogene regulated): acts upstream of or within, IDA PMID:16648472; IMP PMID:16648472; IMP (positively regulates neuron differentiation) PMID:19244314
- Brinp2 (bone morphogenic protein/retinoic acid inducible neural-specific 2): involved in, IEA
- Cyb5d2 (cytochrome b5 domain containing 2): acts upstream of or within, IMP (positively regulates neuron differentiation) PMID:19968755
- Trim32 (tripartite motif-containing 32): involved in, IDA PMID:19269368
- Dab1 (disabled 1): acts upstream of or within, IMP (positively regulates neuron differentiation) PMID:18848628
- Sin3a (SIN3 transcription regulator family member A): involved in, IMP PMID:27399968
- Duoxa1 (dual oxidase maturation factor 1): acts upstream of or within, IDA PMID:20233719; IMP PMID:20233719
- Phox2b (paired-like homeobox 2b): acts upstream of or within, IGI with Phox2b (positively regulates neuron differentiation) PMID:17922007
- Tle6 (transducin-like enhancer of split 6): acts upstream of or within, IGI with Foxg1 PMID:16314515
- Foxg1 (forkhead box G1): acts upstream of or within, IGI with Tle6 PMID:16314515
- Bdnf (brain derived neurotrophic factor): acts upstream of or within, IDA PMID:12798291
- Nap1l2 (nucleosome assembly protein 1-like 2): acts upstream of or within, IMP (positively regulates neuron differentiation) PMID:17591696
- Rest (RE1-silencing transcription factor): involved in, IMP PMID:21884984
- Zeb1 (zinc finger E-box binding homeobox 1): involved in, IDA PMID:20346398
- Foxa2 (forkhead box A2): acts upstream of or within, IGI with Foxa1 (positively regulates neuron differentiation) PMID:17596284; IMP (positively regulates neuron differentiation) PMID:17596284; IGI with Foxa2 (positively regulates neuron differentiation) PMID:17922007
- Nbl1 (NBL1, DAN family BMP antagonist): acts upstream of or within, IDA (positively regulates neuron differentiation) PMID:16325379
- Sall1 (spalt like transcription factor 1): acts upstream of or within, IMP (positively regulates neuron differentiation) PMID:18024993
- Hoxd3 (homeobox D3): acts upstream of or within, IGI with Hoxa2 PMID:18164701
- Cpne1 (copine I): involved in, ISS; ISO
- Tcf4 (transcription factor 4): involved in, IDA PMID:18214987; IEA
- Mir124a-3 (microRNA 124a-3): acts upstream of or within, ISO PMID:17403776
- Rnf112 (ring finger protein 112): acts upstream of or within, IMP PMID:21566658
- Zc4h2 (zinc finger, C4H2 domain containing): involved in, ISS; IBA; IEA; ISO
- Nkx2-2 (NK2 homeobox 2): acts upstream of or within, IMP (positively regulates neuron differentiation) PMID:10217145; IDA (positively regulates neuron differentiation) PMID:10830170
- Hmg20b (high mobility group 20B): acts upstream of or within, IGI with Hmg20a PMID:22570500
- Fgfr1 (fibroblast growth factor receptor 1): involved in, ISS; ISO
- Prpf19 (pre-mRNA processing factor 19): acts upstream of or within, ISO PMID:16352598
- Vwc2l (von Willebrand factor C domain-containing protein 2-like): acts upstream of or within, IDA PMID:19852960
- Neurog1 (neurogenin 1): involved in, IDA PMID:10648228; IDA PMID:18007592
- Ect2 (epithelial cell transforming 2): involved in, IMP PMID:21350944
- S100b (S100 protein, beta polypeptide, neural): involved in, IDA PMID:2592414; IDA PMID:8202493
- Bmp2 (bone morphogenetic protein 2): acts upstream of or within, IDA PMID:9786991
- Mef2c (myocyte enhancer factor 2C): involved in, IDA PMID:18579729
- Atoh1 (atonal bHLH transcription factor 1): involved in, IDA PMID:10648228
- Bcl6 (B cell leukemia/lymphoma 6): acts upstream of or within, IDA (positively regulates neuron differentiation) PMID:23160044
- Sox11 (SRY (sex determining region Y)-box 11): involved in, IDA PMID:19490090; IMP PMID:19808959; IEA; ISO
- Lin28a (lin-28 homolog A): acts upstream of or within, IDA PMID:20179095
- Rhoa (ras homolog family member A): acts upstream of or within, ISO PMID:17143286
- Mir124a-2 (microRNA 124a-2): acts upstream of or within, ISO PMID:17403776
- Bmp7 (bone morphogenetic protein 7): acts upstream of or within, IDA PMID:9786991
- Gdpd5 (glycerophosphodiester phosphodiesterase domain containing 5): acts upstream of or within, IMP (positively regulates neuron differentiation) PMID:23329048 | involved in, IMP PMID:21943603; IMP PMID:23329048; IBA; IEA; 1 more
- Eif4g1 (eukaryotic translation initiation factor 4, gamma 1): acts upstream of or within, IMP (occurs in cerebral cortex; positively regulates neuron differentiation) PMID:25456498
- Tgif1 (TGFB-induced factor homeobox 1): acts upstream of or within, IDA (positively regulates neuron differentiation) PMID:18973577 | involved in, IEA
- Bmp4 (bone morphogenetic protein 4): acts upstream of or within, IDA PMID:9786991 | involved in, ISO; IEA
- Nkx6-1 (NK6 homeobox 1): acts upstream of or within, IDA (positively regulates neuron differentiation) PMID:10830170
- Brinp3 (bone morphogenetic protein/retinoic acid inducible neural specific 3): involved in, IEA
- Socs2 (suppressor of cytokine signaling 2): acts upstream of or within, IDA PMID:12368809
- Neurod2 (neurogenic differentiation 2): involved in, IDA PMID:10648228; IDA PMID:16730830; IDA PMID:18214987; IDA PMID:20346398
- Nin (ninein): acts upstream of or within, EXP (occurs in brain) PMID:27565344
- Mir124a-1 (microRNA 124a-1): acts upstream of or within, ISO PMID:17403776
- Irx3 (Iroquois related homeobox 3): acts upstream of or within, IDA PMID:10830170

Genes annotated directly: involved in, ISO (23):
Adra2b, App, Ccl5, Ccr5, Cxcl12, Dnmt3b, Etv5, Gdnf, Ifng, Il6, Itgb1, Kdm4a, Kdm4c, Mapk8ip3, Mrtfa, Ngf, Ngfr, Pten, Rgs6, Sh3gl3, Shh, Timp2, Trpc6

Genes annotated directly: involved in, ISO; IEA (10):
- Actr3 (ARP3 actin-related protein 3)
- Dmd (dystrophin, muscular dystrophy)
- Epo (erythropoietin)
- Gata2 (GATA binding protein 2)
- Gdf5 (growth differentiation factor 5)
- Map1b (microtubule-associated protein 1B)
- Neurog3 (neurogenin 3)
- Rara (retinoic acid receptor, alpha)
- Shoc2 (Shoc2, leucine rich repeat scaffold protein)
- Trpc5 (transient receptor potential cation channel, subfamily C, member 5)

Genes annotated directly: involved in, IEA; ISO (4):
Nkx2-5, Mmd, Mmd2, Adra2c

Complexes and other annotated entities (1):
- Amyloid-beta protein 42 oligomeric complex: involved in, IDA PMID:15190117

Further genes annotated to more specific terms (6):
Crx, Dkk1, Dlx1, Dlx2, Pax6, Prox1

Identifier: GO:0045666
Synonyms: up regulation of neuron differentiation; up-regulation of neuron differentiation; upregulation of neuron differentiation
Parent terms: is a positive regulation of cell differentiation; is a regulation of neuron differentiation
Regulates: positively regulates neuron differentiation
Child terms with annotated genes: positive regulation of mechanoreceptor differentiation (1); positive regulation of photoreceptor cell differentiation (2); positive regulation of glutamatergic neuron differentiation (1); positive regulation of amacrine cell differentiation (2); positive regulation of dopaminergic neuron differentiation (1); positive regulation of forebrain neuron differentiation (1)
